Prostate_Hooi06_65genes_Top10Categories
Homo sapiens, GeneSigDB

Table 2. Genes present in the top 10 categories in EASE a Fold change of a gene derived from at least three of four PC-3/ST7-1a clones  which have twofold expression changes compared to the pool of PC-3/pcDNA3.1 control for all the listed probe sets. b s.d. calculated from the average values of at least three of four PC-3/ST7-1a clones. c GO biological process of identified genes summarized by the results of Gene Ontology Categories that were allocated using data retrieved from Affymetrix Database and literature search.

Tissue: Prostate
Study organism: Human
Platform: affy_U133Plus2
Source paper: PMID 16474848, Table21

Genes (48):
PPL, C5, COL1A1, TTN, MRPS25, IGFBP5, MMP1, PODXL, RBP4, FHL1, CXCR4, MYO6, LHX6, PLA2G7, CSGALNACT1, MMP13, TRIB2, EPHB3, VIM, MCAM, SPARC, TGFA, NOG, PDK1, PAK6,
FGF5, PI3, WNK3, ANK3, SERPINE1, CERT1, SYT1, CDH11, FN1, PDAP1, LAMB3, MAP3K14, STK17B, KDR, SNAI2, ARHGAP26, UGCG, PRKRA, PFKFB4, TPM4, PCSK1N, IL15, MMP10
